# lead ion transmembrane transporter activity

Organism: Mus musculus
Source: Gene Ontology annotations
Aspect: molecular function
Evidence codes: IBA biological aspect of ancestor; IEA electronic annotation; ISO sequence orthology

Enables the transfer of lead (Pb) ions from one side of a membrane to the other.

Genes annotated directly (1):
- Slc11a2 (solute carrier family 11 (proton-coupled divalent metal ion transporters), member 2): enables, IBA; ISO; IEA

Identifier: GO:0015094
Parent terms: is a metal ion transmembrane transporter activity
